Organism: Canis lupus familiaris
Source: Gene Ontology annotations
Aspect: biological process
Evidence codes: IBA biological aspect of ancestor; IEA electronic annotation

Genes annotated directly (3):
- PGS1 (phosphatidylglycerophosphate synthase 1): involved in, IEA
- PTPMT1 (protein tyrosine phosphatase mitochondrial 1): involved in, IEA
- TAMM41 (TAM41 mitochondrial translocator assembly and maintenance homolog): involved in, IEA; IBA

GO term: cardiolipin biosynthetic process
The chemical reactions and pathways resulting in the formation of cardiolipin, 1,3-bis(3-phosphatidyl)glycerol.
Identifier: GO:0032049
Parent terms: is a phosphatidylglycerol biosynthetic process; is a cardiolipin metabolic process
